Organism: Homo sapiens
Source: Harmonizome dataset DisGeNET Gene-Disease Associations
Set type: disease
Association: gene-disease associations curated from genetic association studies
Measurement: genetic association by data aggregation from genome-wide association and other genetic association studies

Genes (8):
- PCDH19 (protocadherin 19)
- IL1B (interleukin 1 beta)
- IL1R1 (interleukin 1 receptor type 1)
- SCN2A (sodium voltage-gated channel alpha subunit 2)
- IL1A (interleukin 1 alpha)
- IL1RN (interleukin 1 receptor antagonist)
- SCN1A (sodium voltage-gated channel alpha subunit 1)
- CXCL1 (C-X-C motif chemokine ligand 1)

Gene set: Febrile Infection Related Epilepsy Syndrome
Link: https://www.disgenet.org/browser/0/1/0/C4049262
